CNX-1351
Homo sapiens, Probes & Drugs

Targets (10):
- PIK3CG (phosphatidylinositol-4,5-bisphosphate 3-kinase catalytic subunit gamma): covalent; biochemical pActivity 6.62
- PI4KA (phosphatidylinositol 4-kinase alpha): covalent
- PIK3CA (phosphatidylinositol-4,5-bisphosphate 3-kinase catalytic subunit alpha): inhibitor; covalent; biochemical pActivity 8.09; cellular pActivity 8.09
- PIK3CB (phosphatidylinositol-4,5-bisphosphate 3-kinase catalytic subunit beta): covalent; biochemical pActivity 6.78
- SPHK2 (sphingosine kinase 2): covalent
- PI4KB (phosphatidylinositol 4-kinase beta): covalent
- PIK3C2A (phosphatidylinositol-4-phosphate 3-kinase catalytic subunit type 2 alpha): covalent
- SPHK1 (sphingosine kinase 1): covalent
- PIK3CD (phosphatidylinositol-4,5-bisphosphate 3-kinase catalytic subunit delta): covalent; biochemical pActivity 5.52
- PIK3C3 (phosphatidylinositol 3-kinase catalytic subunit type 3): covalent
